# SIX5 (SIX homeobox 5)

Organism: Homo sapiens
Source: ChEA3 tissue library, lymphatic
Content: genes co-expressed with the factor in samples of this tissue

Co-expressed genes (300):
JMJD8 CERS2 OPLAH RCL1 ZNF205 COQ9 MRPS2 MTX1 SEC16B PPP1R16A GCSHP5 ETNK2 DEXI GRAMD1A PLGLB2 MMP24OS GUCY2C C1RL ACSM5 GFER RNASE4 GALNT2 RP11-419C5.2 TOMM40 GRTP1
PMM2 AKR1C8 GLUD2 VXN CARHSP1 GCSH C11orf97 NOMO2 LINC02881 TK2 C16orf46 CBR1 SLX1A AK1 PINK1 SEMA4G FAM27B NUDT7 NSFL1C EEF2KMT POLDIP2 GPR162 ACAA1 SLC37A4 CCDC13
VPS9D1 MAPK8IP1 WHR1 THBS3 CDK3 ACOT6 MC1R TRABD2B RAB3A PYY2 AHCY CPT2 RP11-456N14.6 ZSWIM8 SRA1 RP13-644M16.4 POM121L9P MROH1 TMED6 BPHL SULT1A2 ADAMTSL4 RCC1L OS9 LBX2
KCNK4 NME2 ZFTA SERHL2 ZBTB45 FAM187A AP003419.11 AGAP12P MLEC RP11-903H12.5 ZNF219 SLC50A1 CACFD1 PDXDC1 SMURF1 SPNS1 MTLN ZNF593 DESI1 SULT1A3 CTXND1 RP11-307F22.2 E2F4 TAS2R1 RP11-108M9.5
CAPN5 RAB43 SLC4A2 ABHD16A RP11-403P17.5 NRBP2 RP11-392E22.5 MRPL36 SLC25A18 ARSD HOXA3 KIF28P ZBED1 RP11-795F19.5 CAPN3 SMPDL3B CDC14B ZBED3 ARL6IP4 RAB40B C1QTNF9B DHRS4 NUPR2 TEKT4P2 KRTAP5-2
OR5BA1P AKTIP RP11-1223D19.1 CTD-3030D20.1 NPAS2 AC027612.6 RP11-141C7.2 BDKRB2 CATSPERZ MST1 PLGLB1 ZNF629 EFS RP13-33H18.1 MCRIP2 SULT1A1 STUB1 ZBTB45P1 GLUD1P2 TPBGL RPH3AL DGAT2 SNX18P26 RP11-756A22.7 RP11-404P21.9
ALX3 VASH1 RASA4DP NR2E3 FAM90A1 SEC22B RP13-512J5.1 AC000041.10 ERMAP RPS21P4 SMIM2 ST7 GLYCTK TMEM184A MANEAL ATG101 FAM90A2P RP11-568K15.1 RP11-505K9.4 TRIM26BP RHOXF1P3 DGCR5 GPS2 FIGNL2 BMS1P3
MPDU1 MNT CST13P RP11-23J9.6 XX-FW81066F1.2 RP11-392E22.9 RP11-407P15.1 DEFB109D C16orf82 SLC9A3 AGAP5 RNY4P13 CXorf51B AF011889.5 PFN1P3 TSSK1B RP11-382B18.5 GS1-259H13.13 AC010547.9 DLGAP4 EHHADH CSPG4P11 RP5-937E21.8 IMPA1P1 TUBA3C
H2BC1 RNF2P1 INHCAP UBXN8 AC144568.4 HSFY2 RP11-402G3.3 LZTS2 AC005779.2 RP11-96C23.11 TRPC5OS RP11-574E24.3 WDR24 SUGT1P1 GPR79P BBOF1 ZNF23 AC016582.2 CCDC196 CTD-2666L21.1 ATE1OSP PKD1L3 OVCA2 PPP1R2B RP11-84A14.6
ESRRA RP11-123K3.4 AC096579.13 RP11-262H14.11 PHB1 VPS11 RP11-111F5.5 ERVMER34-1 PLA2G15 RP11-402G3.5 GCSHP3 NEURL4 HCG27 RP1-302G2.5 CFAP99 TTC36 BPIFB2 XXBAC-BPG32J3.20 AC004381.8 AP000347.4 RP11-1223D19.2 AC000095.12 RP11-55J15.2 RP3-511B24.5 AC009120.3
ALKBH6 SSUH2 MRPL35P3 RP11-369J21.13 SCAMP1 TPTE PPP1R2P1 AGAP10P SLC25A29 PDZK1P1 OR5BK1P RP11-763B22.3 AGAP4 PFN1P6 AARSD1 ADAM7 SMURF2P1 CSPG4P5 TRGV1 RP11-50E11.2 PGBD4P3 FAM86FP TMEM265 OR7E47P RP11-6L6.2
RP11-690I21.3 RP11-403I13.9 TMEM256 AC068279.3 REP15 BDNF RAB1B CDIPTOSP RNF126 CYP4F25P RP1-172N19.1 DLGAP2 NKX6-2 RP11-343C2.7 LINC03124 RP11-322N21.2 CTNS CCDC192 ZNRF2P2 NUP210P3 NAA60 HCG22 CTD-2547E10.6 RP11-303G3.6 NCOR1P1
